# P7.p hermaphrodite

Organism: Caenorhabditis elegans
Source: WormBase anatomy annotations

Genes expressed here (73):
- lin-53 (putative histone-binding protein lin-53): WBPaper00003329
- sop-3 (Mediator complex subunit 1;Mediator of RNA polymerase II transcription subunit 1.1): WBPaper00004616
- lin-11 (Protein lin-11): WBPaper00005954; WBPaper00026909; WBPaper00032102
- let-7 (ncRNA): WBPaper00026854
- apr-1 (Adenomatous polyposis coli protein;Adenomatous polyposis coli protein-related protein 1): WBPaper00003991
- let-502 (Rho-associated protein kinase let-502): WBPaper00041530
- cki-1 (Cyclin-dependent kinase inhibitor 1): WBPaper00003201; WBPaper00029059
- ddb-1 (DNA damage-binding protein 1): WBPaper00028868
- smp-1 (Sema domain-containing protein;Semaphorin-1A): WBPaper00025240
- vav-1 (Protein vav;Protein vav-1): WBPaper00026909
- lin-4 (ncRNA): WBPaper00026854
- lin-13 (Zinc finger protein lin-13): uncertain, WBPaper00004202
- sur-2 (Mediator of RNA polymerase II transcription subunit 23): WBPaper00002286
- evl-20 (ADP-ribosylation factor-like protein 2): WBPaper00005256
- mir-61 (ncRNA): WBPaper00026909; WBPaper00032927
- lin-39 (Homeobox protein lin-39): WBPaper00001767; WBPaper00003007; WBPaper00027035; 1 more
- egl-18 (Putative transcription factor egl-18): WBPaper00005609
- sem-5 (Sex muscle abnormal protein 5): WBPaper00027119
- lin-35 (Retinoblastoma-like protein homolog lin-35): WBPaper00003329
- lag-2 (Protein lag-2): WBPaper00006450
- trr-1 (Transcription-associated protein 1): WBPaper00013412
- eor-1 (C2H2-type domain-containing protein;Zinc finger protein): WBPaper00005344
- pry-1 (Axin-like protein pry-1): WBPaper00005278
- plx-1 (Sema domain-containing protein): WBPaper00005257; WBPaper00025151; WBPaper00025240
- cdf-1 (Cation diffusion facilitator family protein 1;Zinc transporter 1): WBPaper00005255
- alx-1 (Apoptosis-linked gene 2-interacting protein X 1): WBPaper00026869
- puf-8 (PUM-HD domain-containing protein): WBPaper00028346
- mab-5 (Homeobox protein mab-5): WBPaper00001798
- vrk-1 (Serine/threonine-protein kinase VRK1): WBPaper00035100
- daf-12 (Nuclear hormone receptor HR3;Nuclear hormone receptor family member daf-12): WBPaper00004181
- let-60 (Ras protein let-60): WBPaper00003049
- eor-2 (EOR-2): WBPaper00005344
- wdr-5.1 (WD repeat-containing protein wdr-5.1): WBPaper00032309
- let-418 (Protein let-418): WBPaper00004491
- gon-14 (HAT C-terminal dimerization domain-containing protein): WBPaper00026963
- lin-25 (Protein lin-25): WBPaper00003330
- smo-1 (Small ubiquitin-related modifier): WBPaper00024467
- nhr-25 (Nuclear hormone receptor family member nhr-25): WBPaper00024419
- dpy-22 (Mediator of RNA polymerase II transcription subunit 12): WBPaper00005632
- set-1 (Histone-lysine N-methyltransferase set-1;SET domain-containing protein): WBPaper00005352
- ceh-20 (Homeobox protein ceh-20): WBPaper00025016; WBPaper00028766; WBPaper00035102
- osm-11 (Notch ligand osm-11): WBPaper00032102
- let-765 (Protein strawberry notch homolog): WBPaper00036029
- sem-4 (Spalt-like protein sem-4): WBPaper00004300
- ect-2 (Protein ECT2): WBPaper00026774
- set-2 (Histone-lysine N-methyltransferase set-2): WBPaper00032309; WBPaper00035979
- sel-8 (Protein lag-3): WBPaper00004207
- lin-12 (lin-12/Notch intracellular domain): WBPaper00003203; WBPaper00002277; WBPaper00041920
- mir-48 (ncRNA): WBPaper00026854
- lip-1 (Dual specificity protein phosphatase lip-1): WBPaper00004542; WBPaper00029401; WBPaper00032102
- dre-1 (F-box domain-containing protein;F-box protein dre-1): WBPaper00029151
- lin-31 (Protein lin-31): WBPaper00003078; WBPaper00004442
- sur-5 (Acetoacetyl-CoA synthetase): WBPaper00003142
- sel-1 (S5 DRBM domain-containing protein): WBPaper00002660
- pak-1 (Serine/threonine-protein kinase pak-1): WBPaper00041589
- bar-1 (Beta-catenin/armadillo-related protein 1): WBPaper00003200
- egl-17 (uncharacterized protein): WBPaper00006348; WBPaper00026909
- eps-8 (SAM domain-containing protein;SH3 domain-containing protein): WBPaper00027626
- set-16 (PHD-type domain-containing protein): WBPaper00035979
- cki-2 (Cyclin-dependent kinase inhibitor domain-containing protein): WBPaper00034720
- let-23 (Receptor tyrosine-protein kinase let-23;receptor protein-tyrosine kinase): WBPaper00002436; WBPaper00003566
- dep-1 (Receptor-type tyrosine-protein phosphatase dep-1): WBPaper00025197
- alg-1 (Protein argonaute-1): WBPaper00034755
- dpl-1 (Transcription factor dpl-1): WBPaper00004635
- pig-1 (Maternal embryonic leucine zipper kinase): uncertain, WBPaper00027680
- sel-2 (Putative neurobeachin homolog): WBPaper00028987 | uncertain, WBPaper00005281
- lin-14 (Protein lin-14): WBPaper00001137; WBPaper00001468
- atg-4.1 (Cysteine protease atg-4.1): WBPaper00029055
- lin-36 (Protein lin-36): WBPaper00003632
- dab-1 (PID domain-containing protein): WBPaper00006219
- unc-62 (Homeobox protein unc-62): WBPaper00029055; WBPaper00035102
- ref-2 (Zinc finger transcription factor ref-2): WBPaper00005355
- mir-84 (ncRNA): WBPaper00025025

Identifier: WBbt:0008129
Parent terms: is a P7.p; is a vulval precursor cell
